# GOMF_LIPID_BINDING

Organism: Homo sapiens
Source: MSigDB 2026.2.Hs, GO molecular function

lipid binding

Members (735):
ANXA8, CHMP3, NLRP6, NFE2L1, FABP12, DYSF, BAD, SNCA, PICK1, CIDEC, CYB5D2, PLTP, ACOT11, GLTP, SNX19, GPAA1, BIN2, OPA1, RASA4, PGRMC1, FCGR3B, ESYT3, UNC119, CYP4F11, PPARD,
ANXA4, WIPI2, TLR4, NR1H3, OTC, PREX1, PLEKHA8, TIRAP, DEFB107B, STAP1, HSD11B2, ARHGAP44, CYP26A1, CD36, DNM2, ATP13A2, PROM2, PIGT, BPI, NINJ1, ADH7, FRMPD4, SGIP1, EPB41, SYT14P1,
HDLBP, RASGRP4, DAB2IP, SPATA18, ARHGAP32, DENND1A, PACSIN1, SPON2, APOL6, KIF16B, ANXA2P2, COMMD1, EEA1, SNX9, MTSS1, RNASE3, PLA2G4D, MANF, PNPLA3, CHPT1, INSIG1, CLN6, ACAP2, OSBP2, RUBCN,
TEX2, DGKD, WASHC2C, SDCBP2, CPNE1, APPL1, PRAP1, DEFB106A, ANXA1, GABARAPL1, PGR, GRK5, SYT7, EXOC7, SYTL4, ARFIP2, RXRA, NDUFAB1, THBS1, SULT2B1, NME4, ESRRB, MTSS2, PTCH1, JPH2,
GRAMD1C, BPIFB1, MAP1LC3B, APOM, LTF, GOLPH3L, FLII, APOA2, CD6, PLEKHA2, RASA4B, PLEK2, TMEM97, MME, CYP26C1, TEC, ESR1, HNF4A, COQ8B, OPN3, HSD17B1, RORC, GAS1, PACSIN2, SYP,
PFN2, ID3, ATP1A2, BAX, DEFB114, CPNE8, HSPA2, BPIFB4, MYO10, VMA12, ANXA7, SVIL, AMER2, PHB2, CYP2R1, CD1E, DBI, PON1, RAB35, CARMIL2, FCHO2, PACSIN3, STARD3NL, ANXA3, SNX10,
RGR, S100A8, LRAT, DENND1B, FABP5P3, SCP2, CAPG, AKT1, PITPNC1, S1PR2, CLN8, ZFYVE26, ARFIP1, SNX11, PITPNM2, GSDMA, GRAMD1A, ZRANB2, LY96, DROSHA, SYT9, RPE65, OSBPL8, CLVS1, PLA2G10,
JCHAIN, SNX24, PLA2G1B, GLE1, PAQR7, SERPINA6, AKR1D1, SH3GLB1, HAVCR1, MBP, WDR45, NR5A2, PIGK, SNX22, SNX4, EPN2, PCYT1B, C1QA, LIPF, TWF2, APOL2, MVB12B, ARHGAP26, CD81, OSBPL6,
CGAS, RAG2, OSBPL9, SNX20, DNM1, PPARA, GPR31, RPH3A, ADGRG1, STARD9, PLA2G4A, CYP3A4, SMURF1, ZFYVE19, ACOX1, VDR, TTPAL, MAP1LC3B2, WDFY1, CETP, SFTPD, PLIN1, PPARG, ACBD4, ULBP2,
GABARAP, CLN3, PLCB1, SPHK1, PFN1, S1PR1, FERMT3, ARHGAP9, PLEKHA8P1, INSIG2, FYB1, SNX3, RS1, APOA5, UGT1A9, RNF34, GOLPH3, ACOX3, C1QB, SOAT1, ANXA9, UGT1A8, TSPO2, CLEC4E, RCSD1,
RASA2, FUNDC2, APOA4, PLEKHA3, FFAR4, KCNQ1, CHMP2A, GPER1, PEX3, VAMP2, BAIAP2L2, CD4, GSDMB, DCD, RHO, NLRP3, DOC2B, PLCD1, STING1, APOE, PTAFR, EPHX1, NME3, SNX14, MAL,
CEACAM5, NRGN, STARD4, SNF8, AVIL, STARD10, STARD13, APOL3, PLA2G4C, MAP1B, ANXA11, GPR12, CD300LF, MAP1LC3A, DLC1, THY1, DGKG, CIBAR1, MTTP, ARL6, FRMPD2, CD14, LAMA1, MVB12A, CYP2W1,
RASAL1, UNC13B, BPIFB6, GSTM2, SCARB1, PRKCI, IGF2R, FABP7, MARK1, PLEKHF1, SYT10, STARD5, SYT8, ADH4, SYT1, WNT5A, PSMB4, RBP5, APOC1, DGKA, GSTP1, PICALM, GPR155, PSMA1, LAPTM4B,
NR2F2, OSBPL3, PLA2G4E, OSBPL10, ADH5, BPIFA3, TRPM3, PITPNM1, LPAR4, DMBT1, APOC2, HIP1R, PHLDA3, AXL, WIPI1, UGT1A7, LAMB1, TULP1, SCARB2, OPN5, GAB2, TRIM72, DGKB, PLCB2, SNAP91,
CPS1, SCAP, MAG, TWNK, ACBD6, PMP2, GHR, FABP2, SPRR2A, PITPNA, PLA2G7, SPTBN4, PIRT, ZFYVE28, BAIAP3, RTN4R, AGAP1, KRIT1, PIKFYVE, VILL, NCF4, FGD2, BPIFC, CIDEB, PLA2G15,
BIN3, TPP1, MAPKAP1, OSBP, GSN, KCNJ2, UCP1, CPNE6, MICALL1, GBP1, ANXA6, SLC38A9, SLC9A1, WDR45B, ANXA10, SNX27, PRLR, PLA2G2A, COQ9, ANXA5, STAR, MAP1LC3C, APOC3, NR1H4, APOLD1,
TULP3, SELP, PLEKHA1, UNC119B, STOML2, RUBCNL, OC90, STARD3, STARD7, PLAAT3, ACBD3, OGT, RNASE7, NPC1, BPIFB2, CIDEA, RBP3, ACTN2, PEBP1, PRR7, CAMP, PTGDS, ABCG1, RBP4, SNX5,
RORA, TECPR1, HMGB1, SYT4, FABP3, KCNJ1, APPL2, GC, TIMD4, S1PR3, NR4A1, EXOC1, ALOX5AP, FITM2, DEFB106B, ATG2B, ESYT1, ADORA2A, SYT16, NF1, ATP5PO, TMEM175, ARAP1, RAPGEF2, TRAF2,
CASP4, SYTL2, PIGU, CRABP1, STX3, AR, SMO, TLR6, GBF1, SNX18, ANKFY1, SH3PXD2B, C2CD5, GAS6, PRKCA, S100A9, CPNE9, SMPD3, SYTL3, KCNJ3, GSDMD, GPR183, PLEKHA5, ADAP1, APOD,
CPNE5, MYOF, CERKL, CLINT1, CYTH3, APOF, VIL1, BTK, SERPINA5, CERT1, SNX21, SYT3, ESYT2, TPCN1, FABP9, HCK, ALB, F10, CPNE3, DEFB107A, PPT1, BLNK, CYP27C1, PSAP, FERMT2,
PLIN3, PAQR8, SYT14, MFGE8, CPNE7, SYTL5, FABP6, VDAC1, PSD2, DEFB118, GSTA1, FABP4, SNAP25, ESRRG, PGRMC2, MINAR2, FCHSD2, NR5A1, RBSN, EPN1, APOL5, CAVIN2, TSPO, PDZD8, SYT13,
GSDMC, DEFB4A, HSD11B1, ATP8B1, OSBPL2, TLR10, PCLO, STARD8, GABARAPL2, RASGRP3, ACADVL, ZFYVE9, LPAR3, ATP1A1, OPN4, TWF1, IQGAP1, UGT1A3, VDAC2, ZFYVE16, OSBPL1A, UNC13A, DENND1C, PAFAH2, PLA2G2E,
ABCA1, FABP1, H2BC11, TLN1, P2RX7, IQGAP2, RBP2, UNC13C, CD55, PARD3, EPN3, CLIP3, LPAR1, ACBD5, DEPTOR, GPR141, BPIFA1, SYT2, BPIFA2, TLR1, SYT17, PLA2G4B, ABCA4, PHLDA1, WDFY3,
AMPH, GPR119, F3, FITM1, CPTP, STARD6, SYT5, PLCZ1, BIN1, PLA2G5, LTC4S, RUFY4, NINJ2, GCDH, FABP5, PLEKHN1, ADAP2, DEFB136, OBSCN, SOAT2, GABARAPL3, BSCL2, GRAMD2A, CD1A, APOA1,
CYP26B1, ANXA13, ENTHD1, ACOT12, PLA2G2C, TOM1, TRIL, ARAP2, RBP1, MYO1G, UGT1A1, FER, OSBPL5, LDLRAP1, ACOXL, NUP62, SNX12, VPS13B, SIDT1, RASGRP1, NPC2, PLA2G4F, TTPA, SELL, RACGAP1,
RBP7, PSD4, ANXA2, IL2, JAG1, HSPD1, DEFB119, SDCBP, RAPGEF6, OSBPL7, SYT12, DAPP1, EPDR1, ERLIN1, SHC1, ATG2A, SYT11, S1PR4, PLA2G2F, SNX13, HCN1, LPAR2, RASGRP2, APOL1, FAAH,
GLTPD2, IRGM, MYCBPAP, NPC1L1, PCTP, ECI2, CD1B, PLEKHB2, OXER1, GRAMD1B, ANXA8L1, OSBPL11, SAP30L, VEPH1, LYN, NR3C1, CRABP2, GSDME, CLVS2, FIS1, SYT15, ACBD7, ARAP3, SESTD1, BPIFB3,
APOB, SPART, ZFYVE1, TREM2, LBP, LCN12, WASHC2A, MYO1B, IAPP, ATP1A3, CD1D, FER1L6, UQCC3, C1QC, ALDH1A2, FZD7, PCYT1A, ALOX15, ADGRB1, CAV1, AMER1, SPTBN1, NOXO1, CPNE4, VPS36,
FCHSD1, RARA, OPHN1, PSD, CDIPT, NUP35, PHLDA2, PITPNB, PLA2G2D, ESRRA, APOL4, PLEKHA4, TLR2, SCIN, CD300A, IGHM, ESR2, TARDBP, SEC14L2, SPTBN2, ARHGAP35, ACOX2, CD1C, F2, BBS5,
APOH, RLBP1, SHBG, HIP1, TPCN2, DPEP1, GAP43, ACOT7, CPNE2, LANCL2

Exact source: GO:0008289
